Phenotype: Tremor by anatomical site
Species: Homo sapiens
Database: Human Phenotype Ontology gene annotations
Description: Tremor classified by the affected body part.
Identifier: HP:0030188
Synonyms: Tremor of a body part
Parent terms: is a Tremor
Child terms with annotated genes: Head tremor (58); Hand tremor (51); Tongue tremor (3); Limb tremor (24)

Genes with this phenotype in their diseases (2):
- ITPR1 (inositol 1,4,5-trisphosphate receptor type 1): Spinocerebellar ataxia type 15/16 (ORPHA:98769, frequent)
- PPP2R2B (protein phosphatase 2 regulatory subunit Bbeta): Spinocerebellar ataxia type 12 (ORPHA:98762, frequent)

Further genes annotated to more specific terms (119):
KIF1C, PLP1, GRIA3, ERLIN1, TTPA, COX18, SCP2, SPTLC2, PLA2G6, TRIM8, RAB3GAP2, MARS1, RNU12, TSHR, LMNB1, PHIP, SPG11, NOTCH2NLC, STUB1, AARS1, FGF14, PGAP1, CLN5, GTPBP2, COL6A3,
UBQLN2, TENM4, TNRC6A, TMEM63A, TRMT2B, MORC2, ZFR, CIZ1, CTNND2, LAMA1, PDK3, PI4KA, TUBB4A, FUS, SYNE1, SAMD12, MPZ, TOR1A, NOP56, PIK3R5, TRAPPC6B, UNC13A, TARDBP, CEP104, RAPGEF2,
KCNN2, POLG, AARS2, HIBCH, CAMTA1, CARS2, HSPD1, CACNA1G, VPS13A, ZFYVE26, GCK, LRRC7, SLC6A17, ITPA, SMN1, KARS1, PIGA, CDC42BPB, SPTBN1, UBE3A, SIGMAR1, MARCHF6, NPTX1, NEFL, SETX,
EIF2AK2, MYBPC1, POLR1A, DDC, TAF1, ALS2, ANO3, CNTN2, ADRA2B, PEX16, GNE, ATP13A2, VRK1, PMP2, SORD, SPTLC1, TSPOAP1, PMP22, DRD3, UCHL1, NGF, PEX6, RAB3A, IFRD1, NKX6-2,
TBC1D24, YEATS2, ATP7B, TFG, DNMT1, SMN2, ERLIN2, ABCB6, AFG3L2, GTPBP1, PDGFB, GBA2, MFN2, SLC12A6, SKOR2, GJB1, SH3TC2, RAB32, GJC2
